Organism: Mus musculus (genes given as human orthologs)
Source: Harmonizome dataset MPO Gene-Phenotype Associations
Set type: phenotype
Association: gene-phenotype associations from phenotyping studies of knockout mice
Measurement: association by various assays depending on phenotype

Genes (12):
- MYB (MYB proto-oncogene, transcription factor)
- MSI2 (musashi RNA binding protein 2)
- CXCL12 (C-X-C motif chemokine ligand 12)
- GIMAP1-GIMAP5 (GIMAP1-GIMAP5 readthrough)
- ARID3A (AT-rich interaction domain 3A)
- FLT3LG (fms related receptor tyrosine kinase 3 ligand)
- BCL11A (BCL11 transcription factor A)
- PCLAF (PCNA clamp associated factor)
- FANCC (FA complementation group C)
- HMGB3 (high mobility group box 3)
- ID2 (inhibitor of DNA binding 2)
- SOD1 (superoxide dismutase 1)

Gene list: abnormal common lymphocyte progenitor cell morphology
any structural anomaly of a progenitor cell committed to the lymphoid lineage (Mammalian Phenotype Ontology, MP_0008249)
Link: http://www.informatics.jax.org/searches/Phat.cgi?id=MP:0008249
